Phenotype: mesothoracic metatarsus
Species: Drosophila melanogaster
Database: FlyBase phenotype annotations (phenotypic class, or the anatomical structure affected)
Description: First tarsal segment of the mesothoracic leg. Proximally, it articulates with the tibia and distally with the second tarsal segment. Its surface is covered with eight longitudinal rows of bristles, with ventral rows 1 and 8 having thicker and shorter bristles. In contrast to the pro- and metathoracic metatarsi.
Identifier: FBbt:00004692
Synonyms: mesothoracic basitarsus; mesothoracic tarsal segment 1; T2 tarsal segment 1; T2 Ts1
Parent terms: is a metatarsus; is a mesothoracic tarsal segment

Genes whose perturbation gives this phenotype (9):
- sc (scute): sc<10-1> PMID:28305529
- pyd (polychaetoid): pyd<unspecified> PMID:28305529
- amos (absent MD neurons and olfactory sensilla): amos<Tft> PMID:28305529
- N (Notch): N<spl-1> PMID:28305529; N<l1N-ts1> (heat sensitive) PMID:28305529
- shi (shibire): shi<1> (heat sensitive) PMID:28305529
- Poxn (Pox neuro): Poxn<70> PMID:11277402
- hry (hairy): hry<unspecified> PMID:28305529
- ac (achaete): ac<Hw-1> PMID:28305529; ac<Hw-49c> PMID:28305529
- dac (dachshund): dac<1> PMID:7821215; dac<3> PMID:7821215
